Kinase: ALK (ALK receptor tyrosine kinase)
Species: Homo sapiens
Database: PTMsigDB
Category: kinase substrate sites curated by PhosphoSitePlus

Substrates and sites (9):
- ALK (ALK receptor tyrosine kinase): Y1604; Y1278
- VASP (vasodilator stimulated phosphoprotein): Y39
- GRB2 (growth factor receptor bound protein 2): Y160
- ATIC (5-aminoimidazole-4-carboxamide ribonucleotide formyltransferase/IMP cyclohydrolase): Y104
- PTPN11 (protein tyrosine phosphatase non-receptor type 11): Y580; Y542
- SFPQ (splicing factor proline and glutamine rich): Y293
- STAT3 (signal transducer and activator of transcription 3): Y705
- SRCIN1 (SRC kinase signaling inhibitor 1): Y396
- ELP3 (elongator acetyltransferase complex subunit 3): Y202
